# Capillary hemangioma

Organism: Homo sapiens
Source: Enrichr library Jensen DISEASES
Set type: genes associated with a disease
Resource: http://diseases.jensenlab.org/

Genes (11):
RASA1 PROM1 FLT1 VEGFA FLT4 LYVE1 CD34 FENDRR ECSCR HBA1 SLC2A1
